Organism: Sus scrofa
Source: Gene Ontology annotations
Aspect: cellular component
Evidence codes: IBA biological aspect of ancestor; IEA electronic annotation

Genes annotated directly (2):
- RAMAC (RNA guanine-7 methyltransferase activating subunit): part of, IEA; IBA
- RNMT (RNA guanine-7 methyltransferase): part of, IEA

GO term: mRNA capping enzyme complex
A protein complex that consists of an RNA 5' triphosphatase and a guanyl transferase (Cet1p and Ceg1p in S. cerevisiae; Pct1 and Ceg1 in S. pombe) and is involved in mRNA capping.
Identifier: GO:0031533
Parent terms: is a nuclear protein-containing complex
